Organism: Homo sapiens
Source: Gene Ontology annotations
Aspect: molecular function
Evidence codes: IEA electronic annotation

Genes annotated directly (1):
- NUDT4 (nudix hydrolase 4): enables, IEA

GO term: inositol-5-diphosphate-1,3,4,6-tetrakisphosphate diphosphatase activity
Catalysis of the reaction: 5-diphospho-1D-myo-inositol 1,3,4,6-tetrakisphosphate + H2O = 1D-myo-inositol 1,3,4,5,6-pentakisphosphate + H+ + phosphate.
Identifier: GO:0106211
Synonyms: 5-diphospho-myo-inositol 1,3,4,6-tetrakisphosphate diphosphatase activity; 5-diphosphoinositol 1,3,4,6-tetrakisphosphate diphosphatase activity; 5-PP-InsP4 activity
Parent terms: is a inositol diphosphate tetrakisphosphate diphosphatase activity
